Organism: Rattus norvegicus
Source: Rat Genome Database disease ontology annotations
Evidence codes: ISO sequence orthology

Genes annotated directly (1):
- Agk (acylglycerol kinase): ISO from OMIM; ISO from ClinVar PMID:16199547

Disease: cataract 38
A cataract that has material basis in homozygous mutation in the AGK gene on chromosome 7q34.
Identifier: DOID:0110245
Synonyms: AGK-related disorder; AGK-related disorders; CATARACT, AUTOSOMAL RECESSIVE CONGENITAL 5; CATC5; CTRCT38
Parent terms: is a autosomal recessive disease; is a cataract
